Pathway: Methotrexate Action Pathway
Species: Mus musculus
Database: SMPDB, Enrichment Map gene sets
Identifier: SMP0000432
Note: members projected from human orthologs

Genes (11):
- Ftcd (formiminotransferase cyclodeaminase)
- Fpgs (folylpolyglutamyl synthetase)
- Mthfsl (5, 10-methenyltetrahydrofolate synthetase-like)
- Slc46a1 (solute carrier family 46, member 1)
- Mthfr (methylenetetrahydrofolate reductase)
- Mthfd2 (methylenetetrahydrofolate dehydrogenase (NAD+ dependent), methenyltetrahydrofolate cyclohydrolase)
- Dhfr (dihydrofolate reductase)
- Aldh1l1 (aldehyde dehydrogenase 1 family, member L1)
- Mtfmt (mitochondrial methionyl-tRNA formyltransferase)
- Mthfd1l (methylenetetrahydrofolate dehydrogenase (NADP+ dependent) 1-like)
- Mthfd1 (methylenetetrahydrofolate dehydrogenase (NADP+ dependent), methenyltetrahydrofolate cyclohydrolase, formyltetrahydrofolate synthase)
